Disease: Shprintzen-Goldberg Craniosynostosis
Species: Rattus norvegicus
Database: Rat Genome Database disease ontology annotations
Identifier: DOID:9007185
Synonyms: craniosynostosis and marfanoid disorder, type 1; craniosynostosis with arachnodactyly and abdominal hernias; marfanoid craniosynostosis syndrome; marfanoid disorder with craniosynostosis, type I; SGS; Shprintzen-Goldberg craniosynostosis syndrome
Parent terms: is a Marfan syndrome; is a craniosynostosis; is a Arachnodactyly
Evidence codes: ISO sequence orthology

Genes annotated directly (3):
- Kifbp (kinesin family binding protein): ISO from ClinVar PMID:15883926
- Nek9 (NIMA-related kinase 9): ISO from ClinVar PMID:25741868
- Ski (Ski proto-oncogene): ISO from OMIM; ISO from ClinVar PMID:15979919; ISO from ClinVar PMID:16199547; 1 more
